Organism: Rattus norvegicus
Source: miEAA, GO Annotations indirect mature

microRNAs (10):
- rno-miR-34a-3p
- rno-miR-320-3p
- rno-miR-18a-5p
- rno-miR-181a-5p
- rno-let-7a-5p
- rno-miR-34a-5p
- rno-miR-1-3p
- rno-miR-200a-3p
- rno-miR-141-3p
- rno-miR-206-3p

microRNA set: myoblast proliferation (GO:0051450)
